# Elevated urinary succinylacetone level

Organism: Homo sapiens
Source: Human Phenotype Ontology gene annotations

Presence in the urine of succinylacetone, which is one of the toic block metabolites formed in tyrosinaemia type 1 because of a defect in the final enzyme of the pathway of the degradation of tyrosine, namely fumarylacetoacetase (FAH, EC 3.7.1.2).

Genes with this phenotype in their diseases (2):
- HPD (4-hydroxyphenylpyruvate dioxygenase): Tyrosinemia type 3 (ORPHA:69723)
- FAH (fumarylacetoacetate hydrolase): tyrosinemia type I (OMIM:276700)

Identifier: HP:6000598
Parent terms: is a Abnormal urine metabolite level
